Charcot-Marie-Tooth disease
Caenorhabditis elegans, Alliance of Genome Resources disease annotations

A neuromuscular disease that is characterized by a slowly progressive degeneration of the muscles of the foot, lower leg, hand and forearm.

Identifier: DOID:10595
Synonyms: Charcot Marie disease; Charcot Marie Tooth hereditary neuropathy; Charcot Marie Tooth muscular atrophy; Charcot Marie Tooth syndrome; CMT - Charcot-Marie-Tooth disease; hereditary areflexic dystasia
Parent terms: is a motor peripheral neuropathy; is a neuromuscular disease
Child terms with annotated genes: Charcot-Marie-Tooth disease type 1 (7); Charcot-Marie-Tooth disease type 2 (39); Charcot-Marie-Tooth disease type 3 (3); Charcot-Marie-Tooth disease type 4 (12); Charcot-Marie-Tooth disease type X (4); Charcot-Marie-Tooth disease intermediate type (8); Charcot-Marie-Tooth disease type 6 (3); congenital vertical talus (2)
Evidence codes: IEA electronic annotation; IMP mutant phenotype

Associated genes (17):
- mtm-9 (Myotubularin-related protein 9): implicated via orthology, IEA based on YMR1 (Sce)
- mtm-1 (Phosphatidylinositol-3,5-bisphosphate 3-phosphatase mtm-1): implicated via orthology, IEA based on YMR1 (Sce)
- figo-1 (SAC domain-containing protein): implicated via orthology, IEA based on FIG4 (Dme)
- spl-3 (sphinganine-1-phosphate aldolase): implicated via orthology, IEA based on Sply (Dme)
- spl-1 (Sphingosine-1-phosphate lyase): implicated via orthology, IEA based on Sply (Dme)
- mtm-6 (Phosphatidylinositol-3,5-bisphosphate 3-phosphatase MTMR6;phosphatidylinositol-3,5-bisphosphate 3-phosphatase): implicated via orthology, IEA based on YMR1 (Sce)
- yars-1 (Tyrosine--tRNA ligase): implicated via orthology, IEA based on TyrRS (Dme), YARS1 (Hsa)
- aars-2 (Alanine--tRNA ligase, cytoplasmic): implicated via orthology, IEA based on ALA1 (Sce)
- nefr-1 (Protein kinase domain-containing protein): implicated, IMP (ok471) PMID:31622527
- rpc-2 (DNA-directed RNA polymerase subunit beta): implicated via orthology, IEA based on POLR3B (Hsa)
- nars-1 (Asparagine--tRNA ligase, cytoplasmic): implicated via orthology, IEA based on DED81 (Sce)
- exc-5 (DH domain-containing protein): implicated, IMP PMID:11751687
- fzo-1 (Transmembrane GTPase fzo-1): implicated via orthology, IEA based on MFN2 (Hsa), Marf (Dme)
- itr-1 (Inositol 1,4,5-trisphosphate receptor itr-1): implicated via orthology, IEA based on ITPR3 (Hsa)
- gars-1 (Glycine--tRNA ligase): implicated via orthology, IEA based on GARS1 (Hsa), GlyRS (Dme)
- kcc-2 (K+/Cl-Cotransporter): implicated via orthology, IEA based on SLC12A6 (Hsa)
- spl-2 (sphinganine-1-phosphate aldolase): implicated via orthology, IEA based on Sply (Dme)

Further genes annotated to more specific terms (67):
cdc-48.1, cdc-48.2, clc-5, cox-18, cox-6A, dars-2, dhc-1, dyn-1, eat-6, egrh-2, eri-7, exc-6, F16F9.1, F21D5.5, F35A5.1, F36G3.3, gbf-1, gpb-1, hars-1, hsp-12.1, hsp-12.2, hsp-17, hsp-25, hsp-43, hxk-2,
hxk-3, ifa-1, ifa-3, ifb-2, ifc-1, insc-1, jph-1, K09E4.4, kars-1, lbp-7, lbp-8, lbp-9, lmn-1, mars-1, morc-1, mtm-5, mua-6, ncl-1, ndrr-1, ndrr-2, nep-2, nob-1, ocr-4, ogdh-2, osm-9,
pdhk-2, pdxk-1, php-3, prps-1, rab-7, rhgf-2, sft-1, slc-25A46, spp-11, T18D3.9, T19B10.5, unc-104, W04G3.5, wah-1, Y106G6D.5, Y87G2A.19, ZK1128.7
